DOXORUBICIN
Homo sapiens, Probes & Drugs

Targets (77):
- THRB (thyroid hormone receptor beta): biochemical pActivity 4.72
- USP2 (ubiquitin specific peptidase 2): biochemical pActivity 5.0
- HSP90AB1 (heat shock protein 90 alpha family class B member 1): biochemical pActivity 6.58
- FFP: biochemical pActivity 4.35
- RORC (RAR related orphan receptor C): biochemical pActivity 5.48
- BCL2 (BCL2 apoptosis regulator): cellular pActivity 4.59
- ABCC1 (ATP binding cassette subfamily C member 1 (ABCC1 blood group)): cellular pActivity 4.3
- TBXA2R (thromboxane A2 receptor): cellular pActivity 4.61
- PTGS1 (prostaglandin-endoperoxide synthase 1): biochemical pActivity 4.81
- KMT2A (lysine methyltransferase 2A): biochemical pActivity 5.03
- MAPK1 (mitogen-activated protein kinase 1): biochemical pActivity 4.72
- HTR4 (5-hydroxytryptamine receptor 4): biochemical pActivity 5.29
- AURKA (aurora kinase A): cellular pActivity 7.4
- PTGS2 (prostaglandin-endoperoxide synthase 2): biochemical pActivity 4.92
- HINDIIIR: biochemical pActivity 4.02
- ABCB1 (ATP binding cassette subfamily B member 1): cellular pActivity 5.16
- GLF: biochemical pActivity 4.49
- ERVW-4 (endogenous retrovirus group W member 4): biochemical pActivity 4.28
- CYP3A4 (cytochrome P450 family 3 subfamily A member 4): biochemical pActivity 4.9
- RECQL (RecQ like helicase): biochemical pActivity 4.5
- SOS1 (SOS Ras/Rac guanine nucleotide exchange factor 1): biochemical pActivity 4.24
- ADRA1A (adrenoceptor alpha 1A): cellular pActivity 4.8
- KDM4E (lysine demethylase 4E): biochemical pActivity 5.15
- SCAIR: biochemical pActivity 4.6
- BCL2L1 (BCL2 like 1): cellular pActivity 4.62
- PTPN11 (protein tyrosine phosphatase non-receptor type 11): biochemical pActivity 4.7
- ESR1 (estrogen receptor 1): biochemical pActivity 6.28
- PAX8 (paired box 8): cellular pActivity 5.26
- TOP1 (DNA topoisomerase I): inhibitor; biochemical pActivity 5.1
- HTR2A (5-hydroxytryptamine receptor 2A): biochemical pActivity 5.68; cellular pActivity 4.85
- LCK (LCK proto-oncogene, Src family tyrosine kinase): cellular pActivity 4.5
- HIF1A (hypoxia inducible factor 1 subunit alpha): biochemical pActivity 5.15
- EPAS1 (endothelial PAS domain protein 1): cellular pActivity 6.92
- SKA: biochemical pActivity 5.94
- NR3C1 (nuclear receptor subfamily 3 group C member 1): biochemical pActivity 5.28
- RNASE1 (ribonuclease A family member 1, pancreatic): biochemical pActivity 4.6
- PGR (progesterone receptor): biochemical pActivity 5.77
- EBP (EBP cholestenol delta-isomerase): cellular pActivity 6.61
- POLB (DNA polymerase beta): biochemical pActivity 5.05
- TOP2A (DNA topoisomerase II alpha): inhibitor; biochemical pActivity 6.0; cellular pActivity 6.0; drug target
- DNMT3A (DNA methyltransferase 3 alpha): biochemical pActivity 5.52
- PEPD (peptidase D): biochemical pActivity 5.0
- FBXO3 (F-box protein 3): biochemical pActivity 4.65
- CASP1 (caspase 1): biochemical pActivity 4.91
- APAF1 (apoptotic peptidase activating factor 1): biochemical pActivity 4.67
- TGR: biochemical pActivity 4.3
- TERT (telomerase reverse transcriptase): other; biochemical pActivity 4.14
- CISD1 (CDGSH iron sulfur domain 1): biochemical pActivity 4.78
- ADRA2A (adrenoceptor alpha 2A): cellular pActivity 4.92
- SLCO1B3 (solute carrier organic anion transporter family member 1B3): cellular pActivity 4.4
- TIMM23 (translocase of inner mitochondrial membrane 23): biochemical pActivity 4.9
- NFE2L2 (NFE2 like bZIP transcription factor 2): biochemical pActivity 4.36
- KCNH2 (potassium voltage-gated channel subfamily H member 2): biochemical pActivity 5.25
- HTR2B (5-hydroxytryptamine receptor 2B): cellular pActivity 4.82
- CHRM1 (cholinergic receptor muscarinic 1): cellular pActivity 4.81
- ALOX15 (arachidonate 15-lipoxygenase): biochemical pActivity 4.87
- FTL (ferritin light chain): biochemical pActivity 4.5
- HSP90AA1 (heat shock protein 90 alpha family class A member 1): biochemical pActivity 6.58
- AR (androgen receptor): biochemical pActivity 5.36
- ALDH1A1 (aldehyde dehydrogenase 1 family member A1): biochemical pActivity 4.55
- FYN (FYN proto-oncogene, Src family tyrosine kinase): cellular pActivity 5.29
- MAPT (microtubule associated protein tau): biochemical pActivity 5.05
- BLM (BLM RecQ like helicase): biochemical pActivity 4.47
- HTR1B (5-hydroxytryptamine receptor 1B): biochemical pActivity 4.63
- STAT6 (signal transducer and activator of transcription 6): biochemical pActivity 5.4
- KEAP1 (kelch like ECH associated protein 1): biochemical pActivity 4.36
- FOLH1 (folate hydrolase 1): biochemical pActivity 5.0
- ERBB2 (erb-b2 receptor tyrosine kinase 2): cellular pActivity 5.61
- ABCC4 (ATP binding cassette subfamily C member 4 (PEL blood group)): cellular pActivity 4.72
- MEN1 (menin 1): biochemical pActivity 5.03
- DHCR7 (7-dehydrocholesterol reductase): cellular pActivity 6.61
- NOLC1 (nucleolar and coiled-body phosphoprotein 1): inhibitor
- S100A4 (S100 calcium binding protein A4): biochemical pActivity 6.49
- MMP2 (matrix metallopeptidase 2): biochemical pActivity 5.96
- NPSR1 (neuropeptide S receptor 1): biochemical pActivity 6.2
- BRCA1 (BRCA1 DNA repair associated): biochemical pActivity 5.0
- TOP2B (DNA topoisomerase II beta): inhibitor; biochemical pActivity 5.46
